abnormal olfactory bulb subventricular zone morphology
Mus musculus, Mouse Genome Informatics, Mammalian Phenotype annotations of single-gene genotypes

any structural anomaly of the region of mitotically active layer of cells surrounding the lateral brain ventricles that consists of migrating neuroblasts, astrocytes and transitory amplifying progenitor cells, that produce neurons that migrate to the olfactory bulb

Identifier: MP:0009952
Synonyms: abnormal olfactory bulb SEZ morphology; abnormal olfactory bulb subependymal layer; abnormal olfactory bulb subependymal plate; abnormal olfactory bulb subependymal zone morphology; abnormal olfactory bulb SVZ morphology
Parent terms: is a abnormal olfactory bulb morphology; is a abnormal postnatal subventricular zone morphology

Genes whose perturbation gives this phenotype (1):
- Ccdc88a (coiled coil domain containing 88A): Ccdc88a<tm1Mat>/Ccdc88a<tm1Mat> PMID:21632933
